Relations of Homo sapiens ITGA6 in curated interaction databases, through Pathway Commons

ITGA6 interacts with ADAM10 (IntAct) [PMID 26686862]; ADAM9 (HPRD) [PMID 15361064]; APOM (BioGRID) [PMID 33961781]; APP (BioGRID) [PMID 21832049]; ARF6 (BioGRID) [PMID 34079125]; ASIC4 (BioGRID) [PMID 33961781]; ATP2A1 (BioGRID) [PMID 34079125]; B4GALT4 (IntAct/BioGRID) [PMID 26186194, 28514442, 33961781]; BIN1 (BioGRID/HPRD) [PMID 10094488]; BRICD5 (BioGRID) [PMID 33961781]; BSG (HPRD) [PMID 9360995]; BTNL2 (BioGRID) [PMID 33961781]; BTNL3 (BioGRID) [PMID 33961781]; BTNL8 (IntAct/BioGRID) [PMID 26186194, 28514442, 33961781]; C11orf52 (BioGRID) [PMID 34079125]; CA9 (BioGRID) [PMID 28692057]; CALM1 (BioGRID) [PMID 15840729]; CALM2 (BioGRID) [PMID 15840729]; CALM3 (BioGRID) [PMID 15840729]; CANT1 (IntAct/BioGRID) [PMID 26186194, 28514442, 33961781]; CANX (BioGRID/HPRD) [PMID 8163531, 35271311]; CAV1 (BioGRID) [PMID 34079125]; CBL (BioGRID) [PMID 36470425]; CCDC7 (IntAct/BioGRID) [PMID 30021884]; CCNF (BioGRID) [PMID 36114006].
ITGA6 interacts with CD151 (IntAct/BioGRID/HPRD) [PMID 10811835, 11884516, 33961781, 35271311]; CD160 (BioGRID) [PMID 33961781]; CD36 (BioGRID/HPRD) [PMID 11238109]; CD63 (HPRD) [PMID 7629079, 9360995]; CD81 (IntAct/BioGRID) [PMID 30024968, 32900848]; CD82 (HPRD) [PMID 8757325]; CD9 (IntAct/HPRD) [PMID 8838570, 10711425, 23289620, 26686862]; CDC42 (BioGRID) [PMID 31871319]; CDH1 (BioGRID) [PMID 25468996]; CEACAM21 (BioGRID) [PMID 33961781]; CEACAM8 (BioGRID) [PMID 33961781]; CFTR (IntAct) [PMID 36012204]; CHRNE (BioGRID) [PMID 33961781]; CLEC4A (BioGRID) [PMID 33961781]; COL17A1 (HPRD) [PMID 7790367, 9500991, 9856810]; COPB2 (BioGRID) [PMID 35271311]; CTDSPL (IntAct/BioGRID) [PMID 27880917]; DEFB109B (BioGRID) [PMID 33961781]; DIRAS3 (BioGRID) [PMID 34079125]; EDDM3B (BioGRID) [PMID 33961781]; FBXO2 (BioGRID) [PMID 33961781]; FBXO6 (BioGRID) [PMID 32409323]; FYN (HPRD) [PMID 11684709]; GIPC1 (BioGRID/HPRD) [PMID 11479315, 29755126]; GML (IntAct/BioGRID) [PMID 28514442].
ITGA6 interacts with GPRC5B (BioGRID) [PMID 33961781]; GRB2 (HPRD) [PMID 7556090]; HFE (BioGRID) [PMID 33961781]; HLA-C (IntAct/BioGRID) [PMID 26186194, 28514442, 33961781]; HLA-DQB1 (BioGRID) [PMID 33961781]; HLA-DRB1 (IntAct/BioGRID) [PMID 28514442]; HLA-E (IntAct/BioGRID) [PMID 26186194, 28514442, 33961781]; HNF4A (BIND) [PMID 14988562]; HRAS (IntAct/BioGRID) [PMID 30194290, 30639242]; HSPA1A (BioGRID) [PMID 32687490]; HSPA1B (BioGRID) [PMID 32687490]; HSPA7 (BioGRID) [PMID 32687490]; IL25 (BioGRID) [PMID 33961781]; ITGB1 (BIND/IntAct/BioGRID/HPRD) [PMID 2649503, 8838570, 9360995, 9425259, 9660880, 11884516 and 2 more]; ITGB4 (BIND/IntAct/BioGRID/HPRD) [PMID 2649503, 7556090, 9660880, 10671376, 10711425, 10811835 and 7 more]; KCNJ2 (IntAct) [PMID 32541000]; KCNK3 (IntAct) [PMID 36012204]; KRAS (IntAct/BioGRID) [PMID 30194290, 30639242, 34079125]; LAMA5 (HPRD) [PMID 10671376, 11733063]; LAMB1 (HPRD) [PMID 7721947, 10671376, 11733063]; LAMB2 (HPRD) [PMID 7721947, 10671376]; LAMC1 (HPRD) [PMID 7721947, 10671376, 11733063]; LAMP1 (IntAct/BioGRID) [PMID 29568061, 34079125]; LGALS1 (BioGRID) [PMID 33961781]; LGALS3BP (BioGRID) [PMID 24362527].
ITGA6 interacts with LGALS8 (IntAct/BioGRID) [PMID 26186194, 28514442, 33961781]; MARCKS (BioGRID) [PMID 34079125]; MCOLN3 (BioGRID) [PMID 26186194]; MKRN2 (BioGRID) [PMID 32460013]; MOV10 (BioGRID) [PMID 22658674]; NRAS (IntAct/BioGRID) [PMID 30194290, 30639242]; NRP1 (BioGRID) [PMID 29755126]; NXF1 (BioGRID) [PMID 22658674]; OTULINL (BioGRID) [PMID 31056421]; PCDH20 (IntAct/BioGRID) [PMID 28514442]; PCDHB1 (BioGRID) [PMID 33961781]; PCDHB16 (IntAct/BioGRID) [PMID 28514442]; PCDHB7 (BioGRID) [PMID 33961781]; PCDHGA5 (IntAct/BioGRID) [PMID 28514442, 33961781]; PCSK5 (HPRD) [PMID 10657249]; PDIA3 (IntAct/BioGRID) [PMID 17170699]; PICK1 (IntAct/BioGRID) [PMID 26186194, 28514442, 33961781]; PINK1 (BioGRID) [PMID 31300519]; PLEC (HPRD) [PMID 12791251]; PON2 (IntAct/BioGRID) [PMID 26186194, 28514442, 33961781]; PPP4R3B (IntAct/BioGRID) [PMID 30021884]; PRG2 (BioGRID) [PMID 33961781]; PRKCD (HPRD) [PMID 11389095]; PRNP (BioGRID) [PMID 36543142]; PSCA (BioGRID) [PMID 33961781].
ITGA6 interacts with PTCH1 (IntAct/BioGRID) [PMID 26186194, 28514442, 33961781]; PTEN (BioGRID) [PMID 30631154]; PVR (BioGRID) [PMID 33961781]; PXN (HPRD) [PMID 12033289]; RAB11A (BioGRID) [PMID 37232246]; RAB25 (BioGRID) [PMID 37232246]; RAB2A (BioGRID) [PMID 34079125]; RAB35 (BioGRID) [PMID 34079125]; RAB5C (BioGRID) [PMID 34079125]; RAB7A (BioGRID) [PMID 34432599]; RABIF (BioGRID) [PMID 10094488]; RAC1 (BioGRID) [PMID 31871319]; RAC2 (BioGRID) [PMID 31871319]; RAC3 (BioGRID) [PMID 31871319]; RHOA (BioGRID) [PMID 31871319]; RHOB (BioGRID) [PMID 31871319, 34079125]; RHOC (BioGRID) [PMID 31871319]; RHOD (BioGRID) [PMID 31871319]; RHOF (BioGRID) [PMID 31871319]; RHOG (BioGRID) [PMID 31871319]; RHOH (BioGRID) [PMID 31871319]; RHOJ (BioGRID) [PMID 31871319]; RHOQ (BioGRID) [PMID 31871319]; RIGI (BioGRID) [PMID 32513696]; RNF4 (BioGRID) [PMID 29180619].
ITGA6 interacts with RPSA (HPRD) [PMID 8999943, 10477615, 11054877, 18219670, 20078909]; RTN4 (BioGRID) [PMID 33961781]; SF3B2 (IntAct/BioGRID) [PMID 30021884]; SFTPC (BioGRID) [PMID 33961781]; SHC1 (HPRD) [PMID 7556090]; SIPA1L3 (BioGRID) [PMID 33961781]; SMAD4 (BioGRID) [PMID 31932471]; SPACA1 (BioGRID) [PMID 33961781]; ST14 (BioGRID) [PMID 33961781]; ST7 (BioGRID) [PMID 29395067]; TEX101 (IntAct/BioGRID) [PMID 30097533]; TGOLN2 (BioGRID) [PMID 35696571]; TMED6 (IntAct/BioGRID) [PMID 28514442, 33961781]; TMEM106A (BioGRID) [PMID 33961781]; TMEM17 (IntAct/BioGRID) [PMID 26638075]; TMPRSS11B (IntAct/BioGRID) [PMID 28514442]; TMPRSS4 (BioGRID) [PMID 34709727]; TRAF2 (BioGRID) [PMID 35025009]; TRIM25 (BioGRID) [PMID 29117863]; TRIM67 (BioGRID) [PMID 36215168]; TSPAN11 (IntAct/BioGRID) [PMID 28514442, 33961781]; TSPAN15 (IntAct) [PMID 26686862]; TSPAN18 (BioGRID) [PMID 33961781]; TSPAN4 (BioGRID/HPRD) [PMID 9360996]; TSPAN5 (IntAct) [PMID 26686862].
ITGA6 interacts with USP40 (BioGRID) [PMID 35605301]; VDAC3 (BioGRID) [PMID 31536960]; VIRMA (BioGRID) [PMID 29507755]; ZRANB1 (BioGRID) [PMID 35944360].
ITGA6 is in a complex with CCN1 (CORUM) [PMID 12826661]; CD151 (CORUM) [PMID 10811835, 11884516]; CD9 (CORUM) [PMID 10711425]; FYN (CORUM) [PMID 11684709]; GRB2 (CORUM) [PMID 7556090]; ITGB1 (IntAct/CORUM) [PMID 2649503, 11884516, 12297042, 12826661, 14681455, 19693543]; ITGB4 (IntAct/CORUM) [PMID 2649503, 7556090, 10671376, 10711425, 10811835, 11684709 and 4 more]; LAMA5 (CORUM) [PMID 7556090, 10671376]; LAMB1 (CORUM) [PMID 10671376]; LAMB2 (CORUM) [PMID 10671376]; LAMC1 (CORUM) [PMID 10671376]; SHC1 (CORUM) [PMID 7556090].